Gene set: mmu-miR-155-5p
Species: Mus musculus
Database: Enrichr library miRTarBase 2017
Set type: experimentally supported targets of a microRNA
Resource: http://mirtarbase.mbc.nctu.edu.tw/

Genes (80):
Abhd16a Agtrap Aicda Akt1 Arid4a Bach1 Bmal1 Brwd1 C8ORF44-SGK3 Camta1 Ccnh Cd209b Cebpb Chrna2 Cish Cldn1 Csnk1a1 Csnk1g2 Enpp1 Ets1 Etv3 F13a1 Fadd Fgf7 Fos
Glul Gpr65 Gsk3b Hbp1 Hdac4 Cpd Ikbke Il6ra Inpp5d Isoc1 Jarid2 Kdm7a Kras Lcor Lpin1 Maf Mafb Mapk1 Mef2a Mfsd6 Mier3 Mr1 Msi2 Myb Nr1h3
Opa1 Osr1 Otulinl Patj Pea15a Pias3 Prkar1b Ptprj Rcbtb2 Rheb Rhoa Rhod Rictor Ripk1 Rnf6 Rora S1pr1 Sdcbp Ski Socs1 Tab2 Tcf7l2 Tle4 Trp53inp1 Tspan14
Wbp1l Zfp322a Zfp652 ZNF236 Znrf3
